# positive regulation of cap-dependent translational initiation

Organism: Canis lupus familiaris
Source: Gene Ontology annotations
Aspect: biological process
Evidence codes: IEA electronic annotation

Any process that activates or increases the frequency, rate or extent of cap-dependent translational initiation.

Genes annotated directly (2):
- NCK1 (NCK adaptor protein 1): involved in, IEA
- PKP1 (plakophilin 1): involved in, IEA

Identifier: GO:1903676
Synonyms: up regulation of cap-dependent translational initiation; up-regulation of cap-dependent translational initiation; upregulation of cap-dependent translational initiation
Parent terms: is a regulation of cap-dependent translational initiation; is a positive regulation of cytoplasmic translational initiation
Regulates: positively regulates cap-dependent translational initiation
